microRNA set: GO0042588 zymogen granule
Species: Mus musculus
Database: miEAA, miRWalk GO mature

microRNAs (3):
mmu-miR-1a-3p, mmu-miR-24-3p, mmu-miR-451a
